Relations of Homo sapiens PIGN in curated interaction databases, through Pathway Commons

PIGN interacts with ATP2B2 (IntAct/BioGRID) [PMID 28514442, 33961781]; AVPR2 (BioGRID) [PMID 33961781]; BRI3BP (BioGRID) [PMID 33961781]; CCR6 (BioGRID) [PMID 33961781]; CERS5 (BioGRID) [PMID 33961781]; CERS6 (BioGRID) [PMID 33961781]; CHRNA4 (BioGRID) [PMID 33961781]; CLGN (BioGRID) [PMID 33961781]; CMTM5 (BioGRID) [PMID 33961781]; ELAVL1 (BioGRID) [PMID 19322201]; ENTPD2 (BioGRID) [PMID 33961781]; FBXO45 (BioGRID) [PMID 33961781]; FITM2 (BioGRID) [PMID 33961781]; FJX1 (IntAct/BioGRID) [PMID 21988832]; FPR2 (IntAct/BioGRID) [PMID 28514442, 33961781]; GCGR (BioGRID) [PMID 33961781]; GOLIM4 (BioGRID) [PMID 33961781]; GPR21 (IntAct/BioGRID) [PMID 28514442, 33961781]; GPR89A (BioGRID) [PMID 33961781]; GPR89B (BioGRID) [PMID 33961781]; HCST (BioGRID) [PMID 33961781]; HNF4A (BIND) [PMID 14988562]; KDELR1 (BioGRID) [PMID 33961781]; KRTCAP2 (BioGRID) [PMID 33961781]; LMBRD2 (BioGRID) [PMID 33961781].
PIGN interacts with LRRC59 (BioGRID) [PMID 34079125]; MALL (BioGRID) [PMID 33961781]; MAOB (BioGRID) [PMID 33961781]; MOV10 (BioGRID) [PMID 22658674]; MYCBP2 (BioGRID) [PMID 33961781]; NDFIP1 (BioGRID) [PMID 33961781]; NXF1 (BioGRID) [PMID 22658674]; OPALIN (BioGRID) [PMID 33961781]; PGAP4 (BioGRID) [PMID 33961781]; PIGU (BioGRID) [PMID 33961781]; PTDSS2 (BioGRID) [PMID 33961781]; PTGIR (IntAct/BioGRID) [PMID 28514442, 33961781]; PTPRD (BioGRID) [PMID 33961781]; RABL3 (BioGRID) [PMID 33961781]; RHBDD1 (BioGRID) [PMID 33961781]; RNF149 (BioGRID) [PMID 33961781]; RNF181 (BioGRID) [PMID 33961781]; RXFP1 (BioGRID) [PMID 33961781]; SCAMP2 (BioGRID) [PMID 33961781]; SCN4A (BioGRID) [PMID 33961781]; SHMT2 (BioGRID) [PMID 22658674]; SIGMAR1 (BioGRID) [PMID 33961781]; SLC22A9 (BioGRID) [PMID 33961781]; SNAP29 (BioGRID) [PMID 33961781]; SPPL2B (IntAct/BioGRID) [PMID 28514442, 33961781].
PIGN interacts with SPSB4 (BioGRID) [PMID 33961781]; SURF4 (BioGRID) [PMID 33961781]; SYNGR2 (BioGRID) [PMID 33961781]; TGOLN2 (BioGRID) [PMID 35696571]; TIPARP (BioGRID) [PMID 35439318]; TMEM126A (BioGRID) [PMID 33961781]; TMEM63A (IntAct/BioGRID) [PMID 28514442, 33961781]; TMEM87A (BioGRID) [PMID 33961781]; TMEM9 (BioGRID) [PMID 33961781]; TRIM67 (BioGRID) [PMID 36215168]; TSPAN15 (BioGRID) [PMID 33961781]; TTYH1 (BioGRID) [PMID 33961781]; TUBB4B (BioGRID) [PMID 35271311]; TXNDC15 (IntAct/BioGRID) [PMID 26186194, 28514442, 33961781]; UNC93B1 (BioGRID) [PMID 21903422]; UST (BioGRID) [PMID 33961781]; VIPR2 (IntAct/BioGRID) [PMID 28514442, 33961781]; VKORC1L1 (BioGRID) [PMID 33961781]; YIPF3 (IntAct/BioGRID) [PMID 28514442, 33961781].